# VAX1 (ventral anterior homeobox 1)

Organism: Homo sapiens
Source: ChEA3 tissue library, skin
Content: genes co-expressed with the factor in samples of this tissue

Co-expressed genes (300):
RP13-539F13.2, RP5-1053E7.2, SCAND3P1, MZT1P1, AC010525.5, RP1-85D24.3, RP11-467J12.2, RP1-261D10.1, CTD-2282P23.1, ZNF29P, SUMO2P18, AC144568.4, KNOP1P4, MTMR2, CEP104, CH17-219N22.1, OR4A49P, TBC1D28, RP5-1073F15.1, RAD18, MAP10, VPS26BP1, USP27X, RP11-51F16.8, HMGN1P15,
PGAP4, RPS4XP1, CTD-2550O8.5, DDX27, TADA2A, TMSB10P1, MRPL50P4, GALM, TIMMDC1, RP11-1O7.1, PDE12, TBC1D3G, ALKBH2, TBC1D3H, CNOT7P2, IFNAR1, XXBAC-BPG111L9.8, RPS14P4, CRAMP1, RP11-710M11.1, PHLDB2, RRP8, FGF1, NAE1, POLG2,
NFKBID, HNRNPA1P29, SAE1, RARS2, RP11-1084A12.1, RPS15AP6, LRRC39, MUM1, DENND4B, RIPK2, GTPBP3, PUS1, ZFYVE28, AL354822.1, MRRFP1, DHRSX, DNAJC16, FAM209B, MAN2A2, CBY1, ERLIN2, VTI1A, RP11-39C10.1, TSEN2, STAG3L3,
PGAM1P10, RP11-271C24.3, ASB7, TEX35, RP11-613M10.8, CTD-2194F4.2, PDHX, HMX1, LARP1BP1, SNRPD2P1, FAH, RP11-140C5.3, PRPF38A, ELOCP19, CTD-2013N17.1, INTS11, NR2E3, DSTNP2, C9orf153, RP11-585F1.6, LBX1, POP4, EOLA2, AL355480.3, GSTA9P,
MRPS26, RP11-124L9.1, ASPHD2, ZNF195, POU4F1, E2F6P4, RPL18AP8, POLA2, RCCD1, PNPO, METTL22, BARHL2, FBLIM1, GOLGA3, ATXN2, RP11-181C21.4, AL596220.1, RP11-520P18.1, RHOXF1P3, CDX2, FOXRED2, TMCO2, NSUN4, MNX1, RPS7P3,
FXR1, MSANTD4, FUT2BP, SAMD10, RTF1, RP11-417B4.3, RP6-24A23.6, LINC00674, HEY1, LHX9, THAP4, RP11-597D13.7, SPDYC, SMIM7, NKX2-5, CAMK4, PRR5-ARHGAP8, SSR4, CRIPTO3, PRDM13, AC098826.4, CHAF1B, ZNF830, XKR8, AMOT,
PABPC5, RAC1P4, CEP95, SAMD7, FGF22, APOC1P1, CASP3, HTRA2, MARCHF8, HMGXB4, CHIC1, STAG3L2, AC110615.1, COA5, IRS4, UBE2Q2P2, HOXD13, RPS21P1, STRIP1, SPATS2, CACYBP, GNGT2, STRA13, ZNF134, PRKAR2B,
GLA, VPS33A, ZNF768, HPRT1, RPS2, AOX2P, RADX, EIF4G3, SOAT2, ALKBH6, AC008074.1, ARL10, EDA2R, JAM3, ATP1B4, RP11-345F18.1, MTFR1L, HECW1, ABHD1, HOXB9, IQCC, RP1-152L7.9, CEP290, GATA4, B3GNT6,
RPA3, GLRX2, TRPM6, AC005752.10, SHISA8, UTP14A, USE1, NEK9, TMEM138, SLC39A3, ESX1, CRYGD, RPL21P112, VAX2, AMD1P3, RGN, ANKRD37, CAMK1, ARF1, OSBPL9, PDX1, RP11-212P7.1, SEPTIN7P4, CLCN2, HDGFP1,
SH3GL3, MPP4, RP1-241P17.4, GBX1, KRT18P58, CDT1, OR7A17, EIF4E2, NUSAP1, L3MBTL2, TBX6, PGAM1P1, GLO1, RP11-641A6.5, AC073476.1, PIGBOS1, SIAH3, KLHL18, TDRD1, FAAP20, SLC38A3, RPL23AP44, TMEM150B, MAPK8IP2, RPS2P32,
RP11-290L7.5, TIAL1, TMEM67, RHOXF1P1, KCNMB2, RP11-702F3.2, DHX30, CTC-454I21.3, NR2F1, SLC13A5, SPAG11B, BRCC3P1, MOBP, RP11-398J16.1, NKX6-2, FNDC4, COX17P1, RP11-812I20.2, RP4-701O16.5, BMS1P2, KLHL12, TRAPPC2B, GPR32, ILDR1, CRTAM,
SHROOM3, RP5-1198O20.5, SLC25A42, RPL7L1, SNAP91, ZNF385C, CTD-2026D20.3, CFAP97D1, RHBDD3, ALKAL1, DCTN4, FICD, ACOT4, ZNF703, PHACTR4, AC111200.2, AP004289.2, RPA2, CALCB, RP5-849L7.1, ANKRD24, DFFA, B3GALNT1P1, GRK4, DDX51
